RNA polymerase II CTD heptapeptide repeat S5 kinase activity
Macaca mulatta, Gene Ontology annotations

Catalysis of the reaction: ATP + RNA polymerase II large subunit CTD heptapeptide repeat (consensus YSPTSPS) = ADP + H+ + RNA polymerase II large subunit phosphoserine (position 5).

Identifier: GO:0140836
Synonyms: RNA polymerase II C-terminal domain S5 kinase activity
Parent terms: is a RNA polymerase II CTD heptapeptide repeat kinase activity
Aspect: molecular function
Evidence codes: IEA electronic annotation

Genes annotated directly (2):
- CDK11 (cyclin dependent kinase 11): enables, IEA
- CDK7 (cyclin dependent kinase 7): enables, IEA
